Organism: Rattus norvegicus
Source: miEAA, GO Annotations indirect mature

microRNAs (1):
rno-miR-1-3p

microRNA set: 'de novo' protein folding (GO:0006458)
